Compound: GW282449A
Species: Homo sapiens
Database: DSigDB
Evidence: kinase inhibitor profiling, GSK panel

Targets (2):
- EGFR (epidermal growth factor receptor): 12.81% of control activity at 0.1uM; 5.57% of control activity at 1uM
- ERBB4 (erb-b2 receptor tyrosine kinase 4): 5.99% of control activity at 1uM
